FOXG1 (forkhead box G1)
Homo sapiens, ChEA3 tissue library, circulatory

Content: genes co-expressed with the factor in samples of this tissue

Co-expressed genes (300):
SERPINB8P1, PSG1, GUCA2B, RP11-803B1.3, RP11-19N8.3, RP11-321E2.13, CDCP1, RPS17P15, RP11-98P2.1, BANF1P5, RPL23AP45, FOXI1, AC007253.1, SAR1AP4, OR7E154P, AQP7P2, HS6ST3, PSG7, RPS29P2, RBM22P13, RP3-435K13.1, ANKRD20A9P, LRRC4B, TGFBR3L, SLC15A5,
GMNC, IL36A, TLX1, FOLR3, RP11-163G10.4, NOX3, RP11-508N22.6, BNC1, SBK2, IL13RA2, NOMO2, RPL23AP80, GABRA6, RP11-241F15.7, ZIC4, AC006994.3, CEACAMP8, SYT9, MOK, PGGT1BP1, RP11-241F15.1, BMP2, MBL3P, FAM90A20, CTC-451A6.5,
RP11-1281K21.1, DUX4L33, ADIPOR1, SH3GL2, XXBAC-BPG248L24.12, AL356806.3, RP11-758N13.3, RP11-1070B7.2, SNX18P26, SPMIP9, FAM81B, GAB4, BP-2171C21.6, OCRL, PIGS, KCNK2, CLUHP10, STXBP1, DDX39BP2, RP11-761N21.2, PSG3, FAM90A16, FAM90A9, COTL1P1, OR5B12,
KRTAP4-8, MARCHF4, OR7E66P, POU4F1, PLBD2, ARSJ, NCSTN, PLOD1, RP11-578F21.10, CORO1C, MTND3P10, PCNPP3, AC055876.1, FAM90A8, IGKV1OR2-108, MAP7D2, OR10Q1, NPTX2, LCE1D, RASGRF2, RGMB, PLEKHB2, HPSE, ZNF185, CD276,
ESPNP, SDR9C7, MRGPRX2, ZNF833P, SH2D5, TSBP1, SUCLG2, PLOD3, GREM1, ABCB10P4, CDRT15L2, ASB1, ANO10, TMEM132B, AC254952.1, SNCB, CCNA1, KIRREL3, RP11-162O14.1, RP11-162O14.2, TPRG1L, HMGN1P11, ANKRD52, NOMO1, FIG4,
AC127383.1, TMEM9B, MAP2K1, CEACAMP11, GDI1, CNTN3, BRWD1P3, KRT23, PDCD1LG2, CTD-2313D3.1, OR10G7, RP11-1180F24.1, RP11-1021O19.2, PERP, IFNL4, SNX18P12, OFD1P2Y, RTP3, NPC1, AGA, FUCA2, RP11-443P15.2, ASB5, TP53TG3C, HEY2,
APMAP, SIDT2, ATP6V0A1, SRXN1, CDC42EP2, POM121L10P, OR6M1, EXT2, ULBP2, SPRED3, BCL2L13, ENO2, RP11-323I15.3, UXS1, RP1-20N2.7, HEXA, SEZ6L2, ZDHHC7, CNTNAP1, CDKN1A, CPXM2, GNPTAB, DNASE2, PLCB2, KRTAP1-5,
SIRPA, NSF, PCDHB5, CTSB, ALDH1B1, POFUT2, ATP6V1E1, HMOX1, ATOSB, TPPP2, WFIKKN2, ATXN10, DPYSL4, RRAS2, QDPR, TM7SF3, KCNU1, LCE1E, LRP10, SRPX, FAM90A24, FAM90A11, PSG11, AKR1B1, SEMA4B,
SLC38A7, RP11-119D9.4, TMEM171, SERTM1, VSTM5, ARSA, RP11-136C24.1, MT3, ITGA5, AMTN, TNFRSF8, PCDHA11, IPO13, DKK3, RHBDF1, PEX19, CDH4, QPCT, GPR4, ZDHHC5, COPS7A, TRPC2, RP11-111F5.2, SEMA4F, CMTM4,
ENTPD6, PEA15, RP11-5P18.10, ZNF603P, BAK1, ARSFP1, LAMP1, ITFG1, XG, ERCC2, GLB1, MTF1, ATP6V1B1, ITGB1, HHIPL1, BDNF, GSDME, ARNT2, MORN4, ELOVL1, SYT14P1, LAMP5, NR1I2, OR2A20P, PRKCD,
C6orf89, GBE1, FXYD5, KPLCE, CTD-2085J24.5, ATP6AP2, ALPL, C1QL3, GALNT2, AC145212.2, RP11-383G10.1, AHRR, E2F7, PARP4P3, RP11-115L11.1, MFGE8, INSYN2B, DAGLB, APOC3, RAB3A, MCF2, ATP6V1D, CHID1, ZNF705G, PRKD1,
TPP1, SMPD1, TMBIM1, SYT3, CCIN, MYADM, FGF20, LMAN2L, KIAA0319L, NUPR2, SPRY2, CD81, WDR1, MAP6, MAGEE1, ANKRD13A, MAN2B2, RNASEH2CP1, SLC36A1, NSG1, GCNT1P4, IGSF8, XPO6, SRPRA, GPAT4
